Colon_Ben-Dor00_93genes
Homo sapiens, GeneSigDB

SuppTable1. Colon Data Set

Tissue: Colon
Study organism: Human
Platform: affy_HuGeneFL
Source paper: PMID 11108479, SuppTable11

Genes (82):
- PPP1R35 (protein phosphatase 1 regulatory subunit 35)
- HSP90AB1 (heat shock protein 90 alpha family class B member 1)
- TXN (thioredoxin)
- CKS2 (CDC28 protein kinase regulatory subunit 2)
- SNRPB (small nuclear ribonucleoprotein polypeptides B and B1)
- CD14 (CD14 molecule)
- DNAJA1 (DnaJ heat shock protein family (Hsp40) member A1)
- VIP (vasoactive intestinal peptide)
- TSPAN31 (tetraspanin 31)
- CD47 (CD47 molecule)
- HMGA1 (high mobility group AT-hook 1)
- CSRP1 (cysteine and glycine rich protein 1)
- FXYD1 (FXYD domain containing ion transport regulator 1)
- HNRNPA1 (heterogeneous nuclear ribonucleoprotein A1)
- IMPDH2 (inosine monophosphate dehydrogenase 2)
- LBR (lamin B receptor)
- CALD1 (caldesmon 1)
- RPS3 (ribosomal protein S3)
- PPIF (peptidylprolyl isomerase F)
- ZNG1A (Zn regulated GTPase metalloprotein activator 1A)
- HSPD1 (heat shock protein family D (Hsp60) member 1)
- RPL19 (ribosomal protein L19)
- HSPE1 (heat shock protein family E (Hsp10) member 1)
- RPS19 (ribosomal protein S19)
- DARS1 (aspartyl-tRNA synthetase 1)
- CLNS1A (chloride nucleotide-sensitive channel 1A)
- UBE2I (ubiquitin conjugating enzyme E2 I)
- PSMC4 (proteasome 26S subunit, ATPase 4)
- SPARCL1 (SPARC like 1)
- GTF3A (general transcription factor IIIA)
- CXCL8 (C-X-C motif chemokine ligand 8)
- ITGA6 (integrin subunit alpha 6)
- KCNMB1 (potassium calcium-activated channel subfamily M regulatory beta subunit 1)
- SNRPA1 (small nuclear ribonucleoprotein polypeptide A')
- RPSA (ribosomal protein SA)
- GYPC (glycophorin C (Gerbich blood group))
- TSPAN1 (tetraspanin 1)
- ACTA2 (actin alpha 2, smooth muscle)
- S100P (S100 calcium binding protein P)
- TSPAN7 (tetraspanin 7)
- FBL (fibrillarin rRNA 2'-O-methyltransferase)
- WDR77 (WD repeat domain 77)
- RPL3 (ribosomal protein L3)
- CBX3 (chromobox 3)
- HSP90AA1 (heat shock protein 90 alpha family class A member 1)
- EEF1B2 (eukaryotic translation elongation factor 1 beta 2)
- NPM1 (nucleophosmin 1)
- SNRPE (small nuclear ribonucleoprotein polypeptide E)
- PCK1 (phosphoenolpyruvate carboxykinase 1)
- CD46 (CD46 molecule)
- MGP (matrix Gla protein)
- FUCA1 (alpha-L-fucosidase 1)
- NME1 (NME/NM23 nucleoside diphosphate kinase 1)
- GSN (gelsolin)
- CDH3 (cadherin 3)
- ARL6IP1 (ARL6 interacting reticulophagy regulator 1)
- SLC2A4 (solute carrier family 2 member 4)
- PCBD1 (pterin-4 alpha-carbinolamine dehydratase 1)
- DES (desmin)
- GPD1L (glycerol-3-phosphate dehydrogenase 1 like)
- CCL14 (C-C motif chemokine ligand 14)
- WEE1 (WEE1 G2 checkpoint kinase)
- G3BP1 (G3BP stress granule assembly factor 1)
- MT1G (metallothionein 1G)
- MYL9 (myosin light chain 9)
- SRPK1 (SRSF protein kinase 1)
- RPS8 (ribosomal protein S8)
- TPM2 (tropomyosin 2)
- GUCA2B (guanylate cyclase activator 2B)
- CFD (complement factor D)
- RBBP4 (RB binding protein 4, chromatin remodeling factor)
- HMGB1 (high mobility group box 1)
- MT1H (metallothionein 1H)
- ITGA7 (integrin subunit alpha 7)
- FLNA (filamin A)
- S100A11 (S100 calcium binding protein A11)
- MARCKSL1 (MARCKS like 1)
- SRSF9 (serine and arginine rich splicing factor 9)
- KAT2A (lysine acetyltransferase 2A)
- TYMS (thymidylate synthetase)
- SFPQ (splicing factor proline and glutamine rich)
- RNPS1 (RNA binding protein with serine rich domain 1)
